GO term: growth hormone secretagogue receptor activity
Species: Macaca mulatta
Database: Gene Ontology annotations
Description: Combining with ghrelin to initiate a change in cell activity.
Identifier: GO:0001616
Synonyms: ghrelin receptor activity
Parent terms: is a G protein-coupled receptor activity
Aspect: molecular function
Evidence codes: IBA biological aspect of ancestor; IEA electronic annotation

Genes annotated directly (1):
- GHSR (growth hormone secretagogue receptor): enables, IBA; IEA
